# GOBP_REGULATION_OF_MRNA_PROCESSING

Organism: Mus musculus
Source: MSigDB 2026.2.Mm, GO biological process

regulation of mRNA processing

Members (153):
Acin1, Adam3, Adarb1, Ahcyl1, Akr1c6, Alkbh5, Arb2a, Arglu1, Banp, C1qbp, Ccnb1, Ccnl1, Ccnl2, Cdc73, Cdk11b, Cdk9, Celf1, Celf2, Celf3, Celf4, Celf5, Celf6, Clns1a, Clp1, Cpeb1,
Cstf1, Cstf2, Cstf3, Dazap1, Ddx17, Ddx43, Ddx5, Dhx36, Dhx9, Dyrk1a, Eif1, Eif4a3, Exosc10, Fip1l1, Fmr1, Gm7324, H1f2, H1f3, Hdac7, Hmx2, Hnrnpa1, Hnrnpa2b1, Hnrnpk, Hnrnpl, Hnrnpu,
Hspa8, Iws1, Jmjd6, Kat8, Khdrbs1, Khdrbs2, Khdrbs3, Larp7, Lmntd2, Magoh, Magohb, Mbnl1, Mbnl2, Mettl16, Myod1, Ncbp1, Ncbp2, Nova1, Nova2, Npm1, Nsrp1, Nup98, Obi1, Pabpc2, Pabpn1,
Pcbp4, Pcf11, Prdx6, Prdx6b, Prmt5, Prpf19, Ptbp1, Ptbp3, Ptcd2, Puf60, Qki, Rbfox1, Rbfox2, Rbfox3, Rbm10, Rbm11, Rbm14, Rbm15, Rbm15b, Rbm20, Rbm24, Rbm25, Rbm39, Rbm4, Rbm42,
Rbm47, Rbm4b, Rbm5, Rbm7, Rbm8a, Rbmx, Rbmxl1, Rbpms, Rbpms2, Rest, Rnps1, Rps6kb1, Safb, Sap18, Sap30bp, Sfswap, Slc39a5, Slirp, Smu1, Snrnp70, Snw1, Son, Srpk1, Srpk2, Srpk3,
Srrm1, Srrm4, Srsf1, Srsf10, Srsf12, Srsf2, Srsf3, Srsf4, Srsf5, Srsf6, Srsf7, Srsf9, Thrap3, Thumpd2, Tia1, Tial1, Tra2a, Tra2b, U2af2, Upf1, Upf3a, Upf3b, Wdr77, Wtap, Ythdc1,
Zbtb7a, Zfp36l1, Zfp64

Exact source: GO:0050684
